BIOCARTA_TGFB_PATHWAY
Rattus norvegicus, MSigDB C2, Enrichment Map gene sets

Note: members projected from human orthologs

Genes (17):
Apc, Cdh1, Crebbp, Map2k1, Map3k7, Mapk3, Skil, Smad2, Smad3, Smad4, Smad7, Tgfb1, Tgfb2, Tgfb3, Tgfbr1, Tgfbr2, Zfyve9
